Organism: Homo sapiens
Source: Harmonizome dataset Reactome Pathways 2014
Set type: pathway

Genes (60):
- H2BC14 (H2B clustered histone 14)
- RPA3 (replication protein A3)
- POLE (DNA polymerase epsilon, catalytic subunit)
- TERT (telomerase reverse transcriptase)
- H2AC6 (H2A clustered histone 6)
- RFC5 (replication factor C subunit 5)
- H2AZ1 (H2A.Z variant histone 1)
- RPA1 (replication protein A1)
- H2AB1 (H2A.B variant histone 1)
- PRIM2 (DNA primase subunit 2)
- TERF1 (telomeric repeat binding factor 1)
- RFC1 (replication factor C subunit 1)
- H2BC13 (H2B clustered histone 13)
- APEX1 (apurinic/apyrimidinic endodeoxyribonuclease 1)
- H2BC26 (H2B clustered histone 26)
- ACD (ACD shelterin complex subunit and telomerase recruitment factor)
- RFC4 (replication factor C subunit 4)
- WRAP53 (WD repeat containing antisense to TP53)
- POLD3 (DNA polymerase delta 3, accessory subunit)
- H2AC7 (H2A clustered histone 7)
- H2BC1 (H2B clustered histone 1)
- H2AC20 (H2A clustered histone 20)
- NHP2 (NHP2 ribonucleoprotein)
- PRIM1 (DNA primase subunit 1)
- H2BC4 (H2B clustered histone 4)
- TINF2 (TERF1 interacting nuclear factor 2)
- RFC3 (replication factor C subunit 3)
- RUVBL1 (RuvB like AAA ATPase 1)
- H2AC4 (H2A clustered histone 4)
- H2BC9 (H2B clustered histone 9)
- H2BC11 (H2B clustered histone 11)
- H2AX (H2A.X variant histone)
- POLE2 (DNA polymerase epsilon 2, accessory subunit)
- POLD1 (DNA polymerase delta 1, catalytic subunit)
- POLD2 (DNA polymerase delta 2, accessory subunit)
- TERF2IP (TERF2 interacting protein)
- H2BC12 (H2B clustered histone 12)
- FEN1 (flap structure-specific endonuclease 1)
- RFC2 (replication factor C subunit 2)
- H2BC21 (H2B clustered histone 21)
- H2AC14 (H2A clustered histone 14)
- DKC1 (dyskerin pseudouridine synthase 1)
- H4C1 (H4 clustered histone 1)
- POT1 (protection of telomeres 1)
- DNA2 (DNA replication helicase/nuclease 2)
- RUVBL2 (RuvB like AAA ATPase 2)
- PCNA (proliferating cell nuclear antigen)
- H2BC3 (H2B clustered histone 3)
- POLA2 (DNA polymerase alpha 2, accessory subunit)
- LIG1 (DNA ligase 1)
- H2BC12L (H2B clustered histone 12 like)
- RPA2 (replication protein A2)
- TERF2 (telomeric repeat binding factor 2)
- H2BC17 (H2B clustered histone 17)
- H2AC18 (H2A clustered histone 18)
- H2BC15 (H2B clustered histone 15)
- H3-4 (H3.4 histone, cluster member)
- POLD4 (DNA polymerase delta 4, accessory subunit)
- POLA1 (DNA polymerase alpha 1, catalytic subunit)
- H2BC5 (H2B clustered histone 5)

Gene set: Telomere Maintenance
Any process that contributes to the maintenance of proper telomeric length and structure by affecting and monitoring the activity of telomeric proteins and the length of telomeric DNA. These processes includes those that shorten and lengthen the telomeric DNA sequences. (Gene Ontology, GO_0000723)
Link: http://www.reactome.org/PathwayBrowser/#/R-HSA-157579
